Gene set: Vitamin C intake 100015 raw
Species: Homo sapiens
Database: Enrichr library UK Biobank GWAS v1
Set type: genes mapped to variants associated with a trait
Resource: https://www.ukbiobank.ac.uk/tag/gwas/

Genes (94):
FOXL1 COX18 BBOX1 TTC17 SHISA9 MAGI2 NCK2 CLINT1 ISLR2 MBD5 SETD4 ADGRF1 RINL TMEM78 SLC16A7 ELAC2 ATP11B EFNA5 ZNF608 SGCZ GCK LONRF1 MTCL1 NSUN6 RAD17
ASPH CIMIP2B ERC2 DDR1 CNTN6 APC2 NOX3 BLK NALF1 RRM2B EZR COL20A1 UBE2I ZEB2 KLF14 AMOT ZFYVE28 ANKEF1 MOBP BMP2 COL4A2 NEBL DNM1L SLC16A8 TMCC3
EBF2 NOG IRX5 PIEZO2 TRAM1L1 MELK ACO1 TM2D1 WWOX GOLGA6L19 ZMIZ2 PAX1 CDH11 LINGO1 KRTAP1-1 NRG1 CIMIP5 GADD45G ARID5B FMR1 RAB6C CDH7 NAALADL2 UPK1B DKK2
UNCX SPOCK3 TSKU ZMIZ1 EPHB1 COPRS RYBP CDH13 FGF14 FHOD3 SCUBE1 LINC01549 DPPA4 BRINP3 GPAT3 SH2D4A XAGE3 FOXP1 ARL13A
